Set: type ii polyketide synthase complex
Species: Homo sapiens
Database: Harmonizome dataset COMPARTMENTS Text-mining Protein Localization Evidence Scores
Description: A polyketide synthase complex that consists of several different polypeptide chains, each of which catalyzes a single reaction. (Gene Ontology, GO_0034082)
Set type: cellular component
Association: protein-cellular component associations from automated text-mining of biomedical literature
Measurement: association by text-mining

Genes (23):
- LLPH (LLP homolog, long-term synaptic facilitation factor)
- OXSM (3-oxoacyl-ACP synthase, mitochondrial)
- NDUFAB1 (NADH:ubiquinone oxidoreductase subunit AB1)
- MCAT (malonyl-CoA-acyl carrier protein transacylase)
- AKNA (AT-hook transcription factor)
- KARS1 (lysyl-tRNA synthetase 1)
- FASN (fatty acid synthase)
- ACSM3 (acyl-CoA synthetase medium chain family member 3)
- PRAMEF12 (PRAME family member 12)
- CFC1 (cryptic, EGF-CFC family member 1)
- ATAD3C (ATPase family AAA domain containing 3C)
- OTC (ornithine transcarbamylase)
- CYCS (cytochrome c, somatic)
- PDSS1 (decaprenyl diphosphate synthase subunit 1)
- MTRR (5-methyltetrahydrofolate-homocysteine methyltransferase reductase)
- MED12 (mediator complex subunit 12)
- ARAF (A-Raf proto-oncogene, serine/threonine kinase)
- ASNS (asparagine synthetase (glutamine-hydrolyzing))
- RPGR (retinitis pigmentosa GTPase regulator)
- HSD17B4 (hydroxysteroid 17-beta dehydrogenase 4)
- MTM1 (myotubularin 1)
- SERPINA4 (serpin family A member 4)
- ZNF79 (zinc finger protein 79)
